Therapeutic Target Database, clinical trial target

Drugs by highest clinical status
Phase 1: BI 905677

Function: Cell-surface coreceptor of Wnt/beta-catenin signaling, which plays a pivotal role in bone formation. The Wnt-induced Fzd/LRP6 coreceptor complex recruits DVL1 polymers to the plasma membrane which, in turn, recruits the AXIN1/GSK3B-complex to the cell surface promoting the formation of signalsomes and inhibiting AXIN1/GSK3-mediated phosphorylation and destruction of beta-catenin. Required for posterior patterning of the epiblast during gastrulation. Component of the Wnt-Fzd-LRP5-LRP6 complex that triggers beta-catenin signaling through inducing aggregation of receptor-ligand complexes into ribosome-sized signalsomes.
Class: Low density lipoprotein receptor
Synonyms: Low-density lipoprotein receptor-related protein 6
Gene: LRP6
Target: LDL receptor related protein-6 (LRP-6)
